budding cell isotropic bud growth
Saccharomyces cerevisiae S288C, Gene Ontology annotations

Unlocalized bud growth such that the entire surface of the bud expands evenly, in a cell that reproduces by budding.

Identifier: GO:0007119
Parent terms: is a budding cell bud growth
Aspect: biological process
Evidence codes: IMP mutant phenotype; IPI physical interaction

Genes annotated directly (2):
- RGA1 (GTPase-activating protein RGA1): involved in, IPI with CDC42 PMID:7498791
- CDC42 (Rho family GTPase CDC42): involved in, IMP PMID:10066831
